# Inh L1 PVALB SST ASIC4 - Brain

Organism: Homo sapiens
Source: Enrichr library HuBMAP ASCTplusB augmented 2022
Set type: marker genes of a cell type
Resource: https://hubmapconsortium.github.io/ccf-asct-reporter/

Genes (103):
- BTBD7 (BTB domain containing 7)
- ZNF321P (zinc finger protein 321, pseudogene)
- TRPM7 (transient receptor potential cation channel subfamily M member 7)
- MPHOSPH9 (M-phase phosphoprotein 9)
- ZNF766 (zinc finger protein 766)
- PDE6B (phosphodiesterase 6B)
- EFCAB11 (EF-hand calcium binding domain 11)
- MEAK7 (MTOR associated protein MEAK7)
- SLC4A7 (solute carrier family 4 member 7)
- VTI1A (vesicle transport through interaction with t-SNAREs 1A)
- SYDE2 (synapse defective Rho GTPase homolog 2)
- ZNF70 (zinc finger protein 70)
- DNAJC10 (DnaJ heat shock protein family (Hsp40) member C10)
- PRELID2 (PRELI domain containing 2)
- MRPL42 (mitochondrial ribosomal protein L42)
- QTRT2 (queuine tRNA-ribosyltransferase accessory subunit 2)
- XPNPEP3 (X-prolyl aminopeptidase 3)
- ERCC4 (ERCC excision repair 4, endonuclease catalytic subunit)
- HELB (DNA helicase B)
- CEP57L1 (centrosomal protein 57 like 1)
- RBM28 (RNA binding motif protein 28)
- METTL8 (methyltransferase 8, tRNA N3-cytidine)
- PTPN14 (protein tyrosine phosphatase non-receptor type 14)
- AFG2A (AAA ATPase AFG2A)
- ESCO1 (establishment of sister chromatid cohesion N-acetyltransferase 1)
- KIAA0586 (KIAA0586)
- ALG11 (ALG11 alpha-1,2-mannosyltransferase)
- SNTB2 (syntrophin beta 2)
- TRIP11 (thyroid hormone receptor interactor 11)
- PUM3 (pumilio RNA binding family member 3)
- SNAPC1 (small nuclear RNA activating complex polypeptide 1)
- MTPAP (mitochondrial poly(A) polymerase)
- LCLAT1 (lysocardiolipin acyltransferase 1)
- SBF2 (SET binding factor 2)
- ZRANB3 (zinc finger RANBP2-type containing 3)
- ZNF451 (zinc finger protein 451)
- RPGRIP1L (RPGRIP1 like)
- ZNF480 (zinc finger protein 480)
- FER (FER tyrosine kinase)
- SLC35A3 (solute carrier family 35 member A3)
- SPICE1 (spindle and centriole associated protein 1)
- LPP (LIM domain containing preferred translocation partner in lipoma)
- NOL9 (nucleolar protein 9)
- ABRAXAS1 (abraxas 1, BRCA1 A complex subunit)
- CEP135 (centrosomal protein 135)
- ZNF557 (zinc finger protein 557)
- DLEU1 (deleted in lymphocytic leukemia 1)
- GDAP2 (ganglioside induced differentiation associated protein 2)
- KDM5A (lysine demethylase 5A)
- RP11-849H4.2
- STXBP4 (syntaxin binding protein 4)
- MMS22L (MMS22 like, DNA repair protein)
- CYP20A1 (cytochrome P450 family 20 subfamily A member 1)
- GPATCH2 (G-patch domain containing 2)
- TAMM41 (TAM41 mitochondrial translocator assembly and maintenance homolog)
- SRFBP1 (serum response factor binding protein 1)
- CDKAL1 (CDKAL1 threonylcarbamoyladenosine tRNA methylthiotransferase)
- ADAM33 (ADAM metallopeptidase domain 33)
- RCL1 (RNA terminal phosphate cyclase like 1)
- INTS6 (integrator complex subunit 6)
- HOOK3 (hook microtubule tethering protein 3)
- SLC35D4 (solute carrier family 35 member D4)
- CEP295 (centrosomal protein 295)
- LRRC57 (leucine rich repeat containing 57)
- NMNAT1 (nicotinamide nucleotide adenylyltransferase 1)
- MGA (MAX dimerization protein MGA)
- NCKAP5 (NCK associated protein 5)
- HERC4 (HECT and RLD domain containing E3 ubiquitin protein ligase 4)
- ZNF101 (zinc finger protein 101)
- ZNF268 (zinc finger protein 268)
- SLC60A2 (solute carrier family 60 member 2)
- SDCCAG8 (SHH signaling and ciliogenesis regulator SDCCAG8)
- SYAP1 (synapse associated protein 1)
- STX17 (syntaxin 17)
- FAAP24 (FA core complex associated protein 24)
- GALK2 (galactokinase 2)
- TMEM67 (transmembrane protein 67)
- GPR157 (G protein-coupled receptor 157)
- CPSF2 (cleavage and polyadenylation specific factor 2)
- CA5B (carbonic anhydrase 5B)
- TAF8 (TATA-box binding protein associated factor 8)
- CEP112 (centrosomal protein 112)
- NUBPL (NUBP iron-sulfur cluster assembly factor, mitochondrial)
- UBE3D (ubiquitin protein ligase E3D)
- ULK4 (unc-51 like kinase 4)
- UGGT2 (UDP-glucose glycoprotein glucosyltransferase 2)
- TBC1D31 (TBC1 domain family member 31)
- ATG10 (autophagy related 10)
- CCDC90B (coiled-coil domain containing 90B)
- ARHGAP11B (Rho GTPase activating protein 11B)
- SLC38A6 (solute carrier family 38 member 6)
- XRCC2 (X-ray repair cross complementing 2)
- ICE2 (interactor of little elongation complex ELL subunit 2)
- APLF (aprataxin and PNKP like factor)
- MSH3 (mutS homolog 3)
- SCLT1 (sodium channel and clathrin linker 1)
- TOR1AIP2 (torsin 1A interacting protein 2)
- GEMIN6 (gem nuclear organelle associated protein 6)
- SMAD2 (SMAD family member 2)
- PCBD2 (pterin-4 alpha-carbinolamine dehydratase 2)
- STK3 (serine/threonine kinase 3)
- EFHC1 (EF-hand domain containing 1)
- THADA (THADA armadillo repeat containing)
